GO term: RNA polymerase II transcription initiation surveillance
Species: Rattus norvegicus
Database: Gene Ontology annotations
Description: A process that promotes premature RNA polymerase II transcription termination of transcripts that are unfavorably configured for transcriptional elongation by releasing RNA polymerase II from bound DNA or promoting RNA polymerase II degradation.
Identifier: GO:0160240
Parent terms: is a nuclear RNA surveillance; part of transcription initiation at RNA polymerase II promoter
Aspect: biological process
Evidence codes: IBA biological aspect of ancestor; IEA electronic annotation; ISO sequence orthology; ISS sequence or structural similarity

Genes annotated directly (8):
- Armc5 (armadillo repeat containing 5): involved in, ISS; IEA; ISO
- Ints7 (integrator complex subunit 7): involved in, IBA; ISO
- Ppp2ca (protein phosphatase 2 catalytic subunit alpha): involved in, ISS; ISO
- Ints2 (integrator complex subunit 2): involved in, IBA; ISO
- Ints12 (integrator complex subunit 12): involved in, ISS; IEA; ISO
- Ints1 (integrator complex subunit 1): involved in, IBA; IEA; ISO
- Ints11 (integrator complex subunit 11): involved in, ISS; ISO
- Ints14 (integrator complex subunit 14): involved in, ISS; IEA; ISO

Genes annotated directly: involved in, IEA; ISO (6):
Ints3, Ints5, Ints9, Ints15, Ints13, Ints6

Genes annotated directly: involved in, ISO (5):
Ints10 Ints4 Ints8 Ppp2r1a Rbx1
